Compound: NSC 625987
Species: Homo sapiens
Database: Probes & Drugs

Targets (22):
- CDK2 (cyclin dependent kinase 2): inhibitor; biochemical pActivity 4.0
- KDM4E (lysine demethylase 4E): biochemical pActivity 5.6
- ALOX12 (arachidonate 12-lipoxygenase, 12S type): biochemical pActivity 4.6
- LEF: biochemical pActivity 4.6
- HSD17B10 (hydroxysteroid 17-beta dehydrogenase 10): biochemical pActivity 5.85
- CASP7 (caspase 7): biochemical pActivity 4.6
- CASP1 (caspase 1): biochemical pActivity 4.5
- THRB (thyroid hormone receptor beta): biochemical pActivity 4.25
- MAPK1 (mitogen-activated protein kinase 1): biochemical pActivity 4.7
- KMT2A (lysine methyltransferase 2A): biochemical pActivity 4.65
- MEN1 (menin 1): biochemical pActivity 4.65
- FBXO3 (F-box protein 3): biochemical pActivity 4.6
- CDK4 (cyclin dependent kinase 4): inhibitor; biochemical pActivity 6.7
- ALOX15 (arachidonate 15-lipoxygenase): biochemical pActivity 5.0
- CYP2C9 (cytochrome P450 family 2 subfamily C member 9): biochemical pActivity 5.1
- CYP1A2 (cytochrome P450 family 1 subfamily A member 2): biochemical pActivity 7.2
- MAPT (microtubule associated protein tau): biochemical pActivity 5.1
- FFP: biochemical pActivity 4.25
- CYP3A4 (cytochrome P450 family 3 subfamily A member 4): biochemical pActivity 5.1
- TDP1 (tyrosyl-DNA phosphodiesterase 1): biochemical pActivity 5.45
- ALDH1A1 (aldehyde dehydrogenase 1 family member A1): biochemical pActivity 5.8
- HPGD (15-hydroxyprostaglandin dehydrogenase): biochemical pActivity 5.3
